protein antigen binding
Homo sapiens, Gene Ontology annotations

Binding to a protein antigen.

Identifier: GO:1990405
Parent terms: is a antigen binding; is a protein binding
Aspect: molecular function
Evidence codes: IDA direct assay; IEA electronic annotation; IPI physical interaction

Genes annotated directly (8):
- PLG (plasminogen): enables, IPI with UniProtKB:P9WQN7 PMID:17849409
- LCK (LCK proto-oncogene, Src family tyrosine kinase): enables, IEA
- ITGA4 (integrin subunit alpha 4): enables, IEA
- KLRC2 (killer cell lectin like receptor C2): enables, IDA (has input KLRD1) PMID:18448674
- SIRPA (signal regulatory protein alpha): enables, IPI with CD47 (occurs in peripheral blood mononuclear cell; occurs in granulocyte) PMID:24026300
- PPP2R1A (protein phosphatase 2 scaffold subunit Aalpha): enables, IPI with UniProtKB:P03077 PMID:9847399; IPI with UniProtKB:P03081 PMID:9847399
- KLRD1 (killer cell lectin like receptor D1): enables, IDA (has input KLRC2) PMID:18448674
- EP400 (E1A binding protein p400): enables, IEA

Shown not to apply (1):
- KLRC1 (killer cell lectin like receptor C1): enables, IDA PMID:18448674
